Monocyte-derived cell, Sputum
Homo sapiens, CellMarker 2.0

Papers: Single-Cell Transcriptional Archetypes of Airway Inflammation in Cystic Fibrosis. American journal of respiratory and critical care medicine 2020 (PMID 32603604)
Tissue: Sputum
Condition: normal

Marker genes (5):
- STARD13 (StAR related lipid transfer domain containing 13): experiment (PMID 32603604)
- SDS (serine dehydratase): experiment (PMID 32603604)
- FPR3 (formyl peptide receptor 3): experiment (PMID 32603604)
- RNASE1 (ribonuclease A family member 1, pancreatic): experiment (PMID 32603604)
- PMP22 (peripheral myelin protein 22): experiment (PMID 32603604)
